# GO0034704 calcium channel complex

Organism: Rattus norvegicus
Source: miEAA, miRWalk GO mature

microRNAs (3):
rno-miR-26b-5p, rno-miR-290, rno-miR-543-5p
